Set: anterior hypothalamic area, right
Species: Homo sapiens
Database: Harmonizome dataset Allen Brain Atlas Adult Human Brain Tissue Gene Expression Profiles
Set type: tissue
Association: gene-tissue associations by differential expression of gene across tissues
Measurement: gene expression by microarray

High expression (1642):
SLC36A2, PIGV, FCRL2, RBPJL, SOAT2, SPEM1, TFF2, MAP3K19, OR1L4, AANAT, POLR1HASP, KRT38, EOLA1-DT, LHFPL7, TTC36, RPL34-DT, SLC35G4, OR7C2, LOC644794, HOXA11, IGFN1, PCGF5, SLC4A1, LOC440570, GPR32,
CT55, LOC441528, OR4A15, RPL26L1, OR8H3, TEDAR, CCR7, DCT, RBMY1A3P, USH1G, SRP9, ELOF1, KCNK5, COX11, ZAN, PI3, GPR142, IAPP, OR6M1, KLK4, KRTAP10-6, WFDC12, ANKRD33, KDELR3, MNAT1,
RRM2, COLEC10, KRTAP10-8, FOXI1, SHANK2-AS3, MRGPRD, VSIG2, CR2, PGBDF, DUOXA2, SLURP1, TBXT, IFNL2, OR2A1, SET, LPAR2, MSLNL, HS3ST3A1, PAGE1, LAX1, CALHM3, TMEM278, PHGR1, SEMG2, TRIM64EP,
SLC17A4, ZC4H2, KRTAP23-1, IL31, OR2T12, MSI1, OPN1SW, GSX1, C11orf42, CXCR5, ZACN, NTMT2, USP17L25, CATSPER4, ENTPD2, FSTL3, TRPV6, ADAMTSL4, LGALS14, OR10V1, ANKRD22, ADGRF2P, SNRPEP4, LOC155060, ANKRD40CL,
ACCSL, FRMPD3, LOC401176, LY6G6C, DDX11L2, CD1B, GPR119, CD300A, OR11A1, OR2Z1, LCE1A, ANO2, ANOS1, C9orf163, UPK2, KRTAP1-3, OR4D2, EEF1A1P32, RAPSN, UMPS, DEFB118, KRTAP10-11, SDCBP2, IL36A, KLHL25,
UGT1A9, CLCF1, LIPT2, DCAF12L2, CD3D, KRTAP5-10, FLJ43681, C8orf74, LOC729173, ZNF569, TMEM106B, SPACA5, CD7, LOC389705, ATAD3C, ERAS, NLRC5, ACRBP, XRCC6P5, CIROZ, COX6B2, LYZL1, CR1, PEX3, SMR3A,
MUC3A, S100A5, LY9, ASB16, HAP1, OLMALINC, SARDH, ULBP1, RPL24, CCL24, OR6V1, LENG9, CYP2B6, PADI4, IL17A, IGDCC4, TCP1P3, LOC644762, MYO3A, OR8H2, ZNF737, NLRP4, LCE6A, TMEM14EP, SLC5A2,
CEACAM16, PDE4C, SERINC1, FOXJ3, HHLA2, TBATA, SLC27A3, TAAR8, PBOV1, LOC100128288, OSCAR, AMELY, AKR1B10P1, ACKR4, CD19, OR1E2, LMF2, ADORA2A-AS1, SETP10, NLRP6, IZUMO1R, OR2A2, OR5A1, H3C12, ACOT9,
RETN, ASCL5, ZSWIM8, TNMD, OR6Q1, FAM178B, KRTAP3-1, OR52B6, LOC100288798, AZU1, NUTM2F, FLJ45482, NFYC-AS1, RAB18, LCE4A, KRTAP6-1, FUT5, LOC339059, RPL17P50, OR2T34, KIR3DL1, CRACR2B, ZNF420, GPR25, ZNF665,
OR10C1, RPL13AP3, TPT1P13, OR1E1, ABCA10, CYP4B1, OR4X1, DOLK, ZBTB7C-AS2, SLC5A12, TMEM82, KLHL33, NRROS, TPT1P8, ATP13A5, GIPC3, ZNF205, FMO2, BMS1P4, VAX1, INHBE, KCNK7, PRSS42P, RNASE13, TTTY13,
H4C2, LINC00602, TMEM151B, OR8B12, LORICRIN, LINC00334, TRIM10, OR52N2, DEFB121, LMOD1, TP73, NPAP1, CNOT7, CD3E, SRSF12, NEUROG1, PPP1R11, IL9R, TLX1NB, LOC100289290, GPHB5, KRT85, ADGRG5, H1-0, LINC02913,
TIGD1, KRTAP4-1, KRT81, TPO, PABPC1L2A, STYXL2, MNX1-AS1, LRRC61, PPBP, GP9, EBPL, CLDN16, DNAJB7, SPATA31J1, CDHR2, CCL18, FLJ13224, ALKBH1, BCL2L10, OR8B3, NXNL2, CCR10, CKM, CCT6A2P, CABP4,
LOC392352, CTRB1, EPHX3, HOXC4, ZNF431, CSF3R, ADA2, KMT2D, F9, CYB561A3, SLC25A47, TMEM40, G6PC1, LOC100129455, LINC01114, LRRC30, LRCH4, MRGPRX4, RPS23, KRTAP5-7, DHH, TGM7, KRTAP10-12, BARX1, OR7G2,
TMPRSS2, HSBP1, SPRR2C, ASB16-AS1, GPR15LG, MOS, MYOG, ACTA2, CLCN1, OTOP2, FGD2, KCNG2, KRTAP20-2, OR14A16, OR2B2, TPSG1, PTCRA, TXNDC9, OR4A47, PRDM11, OR2A14, TBX6, MAJIN, SLC36A3, GDF2,
GCSH, LINC00475, TRMT5, ZNF263, KRTAP4-12, GABARAPL2, OR10P1, OXER1, NPC1L1, GPHA2, PTF1A, TCL6, KLK3, FOXB1, POLR1F, ATP5PDP3, GATA6, SLC30A9, AQP5, FCN1, LCE2D, MCCD1, RAC2, CCL21, RORC,
SLC26A11, CCDC185, CFAP65, RHO, OR10G2, ASIP, OR8U9, MARVELD3, SPRR4, LY6G5C, GPR45, SULT1C2, OR1F2P, TMEM150B, FGF8, KIR3DL3, USP41P, KRTAP10-9, BTF3, OR2AT4, ZNF812P, LOC100132977, KRTAP10-3, SLC22A1, OR10A4,
GLO1, ZNF99, RASGRP4, SRSF2, GGNBP1, SPATC1, CIMIP2A, RIPK4, OR6T1, TBCA, FAM163A, CXCL5, NKX2-3, ZNF550, LOC284009, LOC100128164, PYY, PPID, ASTL, AURKB, SLAMF8, ADH1C, ZNF107, KRTAP2-3, EAPP,
ACSM1, PRM2, MMRN2, INHBC, OR4C15, OPRD1, GLIS3-AS1, KLHDC7A, TARM1, AGXT, CPA4, GGTLC2, COX8C, FBXO10, NEU2, HCG22, ATP8B3, OR2H1, OR10H2, OR5M9, SSTR3, OR10H1, KIF23, LOC554207, HSF2,
PTP4A3, PCDHB19P, PDE6H, SLC22A25, ZNF962P, NDOR1, SLC22A13, PPT1, C6orf15, UGT3A1, PLA2G4D, OR5H1, KRTAP6-3, AOC3, TEAD3, SASH3, KLRC1, LINC00852, OR6C2, CES1, MUC6, LOC388692, KRTAP10-2, HCN3, DND1,
PROKR1, SEMA4B, PSORS1C2, CREB3L1, LINC02901, ZNF85, FAM138F, EIF1AY, IL27, ADGRF3, WDR97, NIPSNAP2, KLK14, LINC00479, CEP20, ZNF733P, NACA4P, RPL23, TUBG1, FBN3, SIGLEC17P, TTC24, TM2D1, E2F2, SPATA31G1,
ZNHIT2, PIK3R6, HMX2, CFC1, TAS2R9, NIPAL1, TRIM23, STRA6, DEFB123, C1orf226, SOX1, CXCL17, THOC6, ACER1, CIMIP7, AMN, CCDC61, LOC643085, COMP, OR2M7, SLAMF1, IGFL3, GDF7, ZNF114, METTL5,
PARP10, SMCR5, KRT15, ZNF614, MRGPRE, RFPL4A, HAAO, ARVP6125, SLC25A2, GPR150, CHMP4C, GPX2, XCR1, C11ORF48, ADH5, LOC643438, ZNF43, TAF9, TNP2, TNFSF14, UBE2DNL, TNFSF13, PRR15, PHOSPHO1, PROP1,
PRMT2IP, ZNF479, FCER1G, LOC401242, POMC, KLHDC10, LOC728673, ZNF362, LBX2-AS1, CEACAM20, OR8J1, FBXL19, EEF1A1P9, FGF3, SIX3, ZNF117, LOC148709, FOXR1, EVPLL, LOC100289060, ACP4, LINC00923, DKFZP434F142, SLC39A5, CABP5,
ACP3, OR4K1, CRCT1, PIGK, NAT8B, HLA-K, SLC35G3, SMTNL1, NHERF2, KRTAP19-7, WFDC5, IFNA4, DHDH, HASPIN, ZNG1F, FBXL14, ZNF319, RASSF10, MIR646HG, YME1L1, FAM238B, NKX2-5, LCE2A, LRG1, ARSD,
LOC442293, SRSF8, ZNF626, ZNF239, PLA2G1B, MYADM, COL6A3, SLC10A3, NKX1-2, PCDHGA7, C2CD4A, ACTL7A, ALG1, TNFRSF8, SLC43A1, SCRT2, KRTAP2-1, HPR, SCN4A, IL6, APCS, EXOC3L2, BEX1, DEFB115, TRO,
ZSCAN2, FLJ36848, HGC6.3, OR5AP2, CLIC5, FBRS, LOC650157, LPAL2, FCN3, CCL22, ZNF688, SMTNL2, MBD3L3, ALPG, RNF114, S1PR3, WDR3, IFNA16, HMGN2P15, RPL13AP17, ASB4, BEST4, GJA10, LRRC15, PRDM12,
SLC23A3, FBXL9P, RPS10P7, PIGF, RPL23AP7, UCA1, OR2T33, PLA2G12B, SBF1P1, LYPD3, SH2D2A, AADACL3, TROAP, NR5A2, GALR2, CD300LB, ITM2C, NDUFB4, LPIN3, GPR15, KRT78, FFAR1, GJA8, TMEM239, ZFR2,
SCGB2A2, SMCO3, CIMAP1C, TUT1, COXFA4L2, RSL24D1P11, PNPLA4, ADH4, MAGEB16, GCFC2, SCGB3A2, CMKLR2, GCK, GABRR3, SSU72P1, TSPY1, DYNLT2B, ROPN1, FAM181A, DMRTC1, OR4K2, TEX101, SIX6, ARPC3P3, AVPR2,
FFAR2, MAP4K1, OR3A3, LOC286359, HCRT, CCDC71L, POLR2A, HMGCS2, MAB21L3, ADAM8, TMEM95, GNRH2, EMC7, AQP8, LSM8, OR2C1, MUC4, CRYBB3, RPLP0P2, HNF1A, IBA57, CD3G, RTCB, HMGN2P46, UGT2B10,
C1orf94, CXXC4, TNNI1, IGSF23, PSMB11, PHETA2, SPRR3, CPTP, KRTAP4-11, ARFIP1, UPK3A, NCF4, LPAR5, TRH, LOC389033, GPR31, FLJ38379, NPW, MARCHF1, HMGB1P16, CACNA1B, RNF187, LOC100131785, HBG1, MAFG-AS1,
CD300LD-AS1, FLJ37035, RTBDN, LRTM3, SOX3, SLC2A4RG, ZNF623, KAAG1, FAM3D, LENEP, CT47A11, MLNR, THUMPD1, LGALS7B, SMIM22, GJD3, PNKP, CLIC3, PERM1, MYRF-AS1, ARHGEF15, SPATA2L, EBI3, MAS1L, ZNF56P,
FOXE3, ACTRT1, CTRC, SMCR8, ACBD4, FLJ11292, CYP17A1, DKK4, LRRC75A, GKN1, ZNF530, MYCN, GH2, PTGES2-DT, TLE6, H6PD, VARS1, NDUFC2, KRT3, ZDHHC19, GLTPD2, RDH14, RPL36A, MAGEA10, SSB,
SLC25A45, CCT6A, GDF5, UGT2A1, TFAMP1, AGBL2, ASIC3, METTL4, CHCHD2P6, ACAA2, TLR10, HMGB3P24, KCNA5, MPC2, CACFD1, LTBR, PLAC4, LAPTM4A, CHIA, CFAP36, WFDC10A, MUC1, HAPLN3, EFCAB12, MAP1LC3C,
CDC50B, HMX3, C9orf153, TM6SF2, ALDH9A1, PRR21, BRD3OS, SCTR, TRIM49B, GAFA1, LYPD2, ELOA3P, TUBB8, CSHL1, FCAMR, CTF1, KLK9, LOC390760, COLCA1, ARTN, MRPS18C, IFI35, GSTA2, OR2H2, LOC729973,
PAX4, ZNF726, MOB4, PCGF2, AQP2, WFDC8, SNRPG, KCNJ5, SAMD9L, HRH4, KRTAP19-5, ACP6, LOC728739, LOC100132062, WT1-AS, SLAMF9, CDSN, TRUB1, SUPT20HL1, TEX44, FOLR2, NCR3, HUS1B, NPVF, FAM43B,
SNRPB2, WBP11P1, CIMAP1D, IL33, SPMIP5, OR4D10, MUC2, PTCH2, MALSU1, EVX1, ZMIZ1, OR2M3, KRTAP13-1, CROCCP3, TAAR5, C3orf22, TSPAN32, ZNF648, STX11, ZNF486, DNASE1L1, PRB4, GGT3P, GLYATL1P4, MANEAL,
PTGIR, HNRNPCL1, KISS1, NDUFS5P2, HTR3C, RETNLB, WDR93, PRR25, NFU1, TMEM175, CLRN2, MED29, HCRTR1, GHRHR, NMBR, LYZL6, ZNF277, KRTAP5-4, TRIM6, SLC17A3, CAPNS2, GBA3, SPIN4, ZNF215, PRSS8,
RTL9, HMHB1, SHISA5, LINC00315, HBM, GLI3, NOS3, GNRHR, SPSB4, HAND1, AVP, NAGS, LOC100128416, SIGLEC15, KLRC2, NDUFS5P7, CLDN22, DPT, MXD3, ZNF829, ATP6V0A4, RAMP2, ADAMTSL4-AS1, LOC79999, PGAM1P5,
POM121L12, NYX, GPR179, CEP83-DT, HOXB7, ANKRD2, KIF12, SIGIRR, LINC02694, ATP5PB, C20orf144, ZNF826P, THBS4, XIAP, PEX2, PSMA2, EPRS1, SHBG, HLA-DQA1, NEK8, FANCD2, RNF151, GPR152, CLEC12A, PAQR7,
PTGER2, MMP7, DDX10, CNN3, RBM3, VCY, DYTN, CILP2, CAPZA2, OR2T6, TOMM20L, PDCD4-AS1, PGAM4, KRTAP5-6, PCSK4, PP14571, DMRT1, JADE3, UCN2, CSNK1A1L, NEBL-AS1, FGFBP1, KLK2, EEF1AKMT1, CBR4,
IFNL3, OR13A1, ZFPM1, BORCS8, DYNAP, TBKBP1, ISYNA1, CSTF3, TMPRSS11E, BEX5, NEK4, ATP5F1EP2, ADARB2-AS1, TAS2R41, FLT4, S1PR1, AHSG, DIRC1, ZNF341, MFSD6L, HMGN1, DLX2, GLMP, GLB1L2, ADGRD2,
SRI, RLIMP3, LINC00921, ANG, PEX26, C20orf141, NPBWR2, GHRH, PON2, B3GALNT1, ARHGAP42, TFPI2, KRTAP12-3, WFDC10B, NHSL2, DIO3, FOXB2, POR, SLC37A4, OSTCP1, LCN12, HHIP-AS1, PRRG4, DNAJC19, PLAAT2,
MC3R, BMPR1B, LINC00608, ZC2HC1A, POLM, ZNF730, SPDYA, GLB1, NXNL1, SIVA1, ASTN2, NFIL3, NEXMIF, ADAM7, SSTR4, OR2AG2, LINC01565, USP30-AS1, NPR1, LIMS1, OR51S1, POLR1A, QRFP, LINC02877, SERHL2,
POU2AF3, PRY2, DCHS1, TTLL3, PVRIG, UBOX5, OTOF, MGST1, AIRE, MAGED4B, LOC375196, TPT1P4, OR52W1, INPP5D, OR10G8, TTC19, ACKR5, CATIP, TBX19, TAS2R60, FABP5, LIPN, EZHIP, SIGLEC14, FUT3,
PLCXD2, SIGLEC6, HTATSF1, LYSET, RARS1, RXYLT1, MTERF1, ALG5, TOGARAM2, CST7, KCNJ15, FGF2, ERN2, CPA5, NLRP9, FTH1P14, CCT8L2, ABCA11P, OR10A5, IER3, NMRAL1, SCFD1, HMGA2, HOXB-AS3, MYOD1,
SPATA25, TREML1, PINLYP, HSPA13, MRPL57, ZNF579, KLF16, NPAS3, GFI1B, LDLRAD2, CYP2W1, PUDP, MIA3, TAAR2, GPR156, MBOAT7, SF3A2, KRTAP2-4, GAS8-AS1, H4C4, OR2T1, A2ML1, PLIN1, SPINT3, LOC124685,
PLIN5, KRTAP4-5, TMEM72, S100A3, EDNRB, SNAI1, DNAH14, TACR2, KIF20A, SBK2, FRG1BP, GPRASP1, F2RL2, ZNF66, IPMK, ZCCHC18, SSTR5, LOC344382, ZAR1L, NXF5, CLDN7, LINGO4, FNTA, RRP15, GIPR,
ASH1L-AS1, HES5, IRX6, STGC3, RDH16, ENPP7, OPN1MW, ZNF813, SEMA3D, SCAMP4, PIP, HNF1A-AS1, B3GNT7, ERO1A, CASP8, MIR99AHG, THAP5, C2orf81, LCE3E, SCGB3A1, LRRC72, CCPG1, GUCA2A, INSL4, LOC646050,
CNFN, MAGEH1, NOC4L, CCIN, NLRP1, KRTAP10-10, SLC14A2, NANOS1, LOXHD1, DNAH3, LOC100128364, VESTAR, OXT, FAM89A, SLC30A2, CNR2, MIB2, KCNMB1, WDR38, TREX1, ZFTA, SLC7A10, LOC390282, S1PR2, WDR12,
GPX4, GSTA3, PARVG, CYP11B1, FPR2, RAET1K, COX6A1, SLC6A18, MACC1, MRPL13, KRT4, SLC6A3, PPP2R5E, GCH1, LSR, ZNF529, ERICH5, GPBAR1, METAP2, CLIP4, GPR139, ZNG1A, CYP2D7, HOXD8, MRPL11,
RPA3, IL36R, ZDHHC17, GORASP2, SPRR1B, GZMM, CMC1, SUMO3, GDPD4, PTGFR, TRMO, KRTAP10-5, DEFB135, NCAPG2, GOLM1, ESAM, RANBP17, AIDA, ZDHHC8BP, OR5F1, AQP4, LOC729739, DUOXA1, MEFV, LOC100288560,
FAM8A1, TTPA, SMARCA5, WASH7P, MUL1, CMSS1, SLC18A1, SHISAL2A, BEST2, GJB3, BLCAP, IGF2-AS, TSPAN10, ANHX, MYBL2, SOX6, LINC02870, SPIN2A, FBXO24, MSLN, CCDC74B, MTHFD2L, NME4, NATD1, ALG1L1P,
GABRG1, CREBL2, FCGR1A, TMEM191B, COL26A1, LCE1D, SPRYD7, B3GNT1, KRT13, AMBP, NCKAP5L, SEL1L, SMARCA1, PLA2G2D, MCUR1, ARHGAP27P1, RPF2, C1DP3, PGR, CD27, SRY, LOC100130938, SLC25A53, MYMK, TULP2,
CCL15, DEFB129, PEG3, SCARF2, SPRR2E, KIFC1, NBDY, LOC400099, COL11A1, LMO7DN, RAB2B, LOC646938, RARA, OR1J4, P2RY4, SCML4, LONP2, GPAT2, VWA7, FCER2, ADAM21, PLA2G4E, KRTAP6-2, MGAT4C, NAGLU,
TRIP13, TSEN34, TMEM222, NME3, COA4, CIMIP2C, TTLL9, AGBL3, FNDC11, ZNF675, NKAIN3, CHST13, LOC100507530, SLC16A8, ASMTL-AS1, CDK3, OR2W3, N4BP2, GJB2, ZNRF4, KRTAP9-4, CYP11A1, ARHGAP36, BEX4, SH2D6,
ONECUT1, TAS2R39, CBLC, SACK1E, CYP3A43, LCE3B, HMGCLL1, ELOVL3, ADPGK, RAB4A, ZBTB12, TMEM263, SLC16A11, MCRIP2, VSIG10L, LOC100418883, CRB3, RAN, TCEAL6, SPMIP8, KRT32, ACOT12, F5, NUDT11, LDHC,
CD38, CYP7A1, PABPC3, CKAP4, FOXD3, ZNF296, DNAJC9, ORC6, PCBD1, EPCAM, UQCRHP2, LOC730110, SRP19, ITIH1, SLC22A12, VPREB1, ADGRD1, KCNE1, SLPI, HACD4, CDC20, PRDM7, FLYWCH2, TSPAN6, EMC1,
CXCL6, LINC01002, TMC4, LINC00623, DNAJC25-GNG10, SLC7A3, MFSD2B, AIMP1, PTCD3, IGSF1, PCMTD2, LTC4S, SLC35G5, LMX1A, HMGB3P30, TSGA10IP, GNG8, LOC643387, LHX3, DUSP15, DPEP3, CCDC74A, SEC11C, PRIM2, HMGB3P27,
RFX1, CXCR1, CCDC178, AJUBA, SAA1, SDF2, TXLNG, ANGPT4, APOL4, NUDT12, ZC3H12D, CCDC14, DERL3, LOC100286895, SLC67A1-AS, OPA3, LGALS4, AP3M2, B4GALNT2, DCST2, LGALS7, CELSR3, MARF1, CPE, MAGEC1,
LOC150519, GPR6, MRGPRG-AS1, CEBPZ, LOC729680, PARP4, LOC100132644, KCTD12, BMI1, KRTAP9-2, TMEM80, HLA-G, SPAM1, MMP11, RNF2, NR0B1, LOC284600, H3C6, CYBB, ARF4, GPR78, SPIC, VWA5B1, KCNQ4, GPR176,
ALKAL1, SPMIP3, RWDD3, MT1M, PPCS, PRSS58, CXCL16, CCR9, FGFR4, PIGY, KIR2DL4, MRPS22, TRAPPC14, ZNF223, SPACA1, TBX10, RPL29P2, IL34, TRIM42, PWAR5, CACNA1H, SBK1, REEP6, ALOX15, C4A,
NEU3, SLC4A4, TXNL4A, NIFK, ZNF580, CCDC70, ATG9B, MMGT1, NSUN7, HELZ, RPL23AP82, FRA10AC1, FUT7, PLBD2, VN1R2, NOP58, C14orf119, UBE2NL, PRSS53, SERPINB2, ZNF668, CDH24, FER1L5, SP7, CHRM4,
DBF4B, ESRP2, C22orf42, MUC12, P2RX2, GHSR, SLC6A16, ZNF137P, ZNF177, SOX9-AS1, PRR29, PSME2, TATDN2, RPS18, LLPH, NUDT10, PF4V1, KRTAP4-4, PLCXD3, TEX9, APLN, ZBTB8OSP1, SNX7, SPDYC, SFT2D3,
EDDM3A, SLC25A36, ZC3HC1, CYP2D6, POLR2J4, ZFP64, TMEM208, PTS, LCE3A, SEMG1, FCGR3A, MMP25, TLR5, GOLGA6C, XRCC3, TYW3, FOXE1, FBRSL1, RPS27L, TRPM5, CSNK1G3, ALPP, HLA-DRA, SLC6A19, WNT4,
RBM43, LOC100294391, PPBPP1, H1-6, RBM12B-AS1, LOC100132147, ZNF449, ISM2, MED7, PLPP5, IRF5, DIABLO, F2R, RUNX3, TFAP2C, KIAA1143, SNX20, CFAP90, TMPRSS15, CLPSL1, EIF3IP1, FOXI3, ARSL, ZNF474, RSPRY1,
ZNF155, KRTAP5-8, ZCCHC12, CDH16, RD3, MOV10, PRDM13, ORMDL1, TRAF3IP2, TRGV5, ODAD2, GASK1A, PCDHB1, ITM2B, FAM229B, PKP1, LEPROT
